short stature-onychodysplasia-facial dysmorphism-hypotrichosis syndrome
Homo sapiens, GenCC gene-disease validity submissions

Identifier: MONDO:0013894

Genes (1):
- POC1A (POC1 centriolar protein A): strong (autosomal recessive, Labcorp Genetics (formerly Invitae)) PMID:249820 PMID:251354; supportive (autosomal recessive, Orphanet) PMID:22840363 PMID:22840364; strong (autosomal recessive, G2P) PMID:22440536 PMID:22840363; strong (autosomal recessive, PanelApp Australia) PMID:22840363 PMID:22840364
